pre-miRNA processing
Bos taurus, Gene Ontology annotations

A process involved in the conversion of a pre-microRNA transcript into a mature microRNA molecule.

Identifier: GO:0031054
Synonyms: pre-microRNA processing
Parent terms: is a miRNA processing
Aspect: biological process
Evidence codes: IBA biological aspect of ancestor; IEA electronic annotation; ISS sequence or structural similarity

Genes annotated directly (10):
- AGO1 (argonaute RISC component 1): involved in, IBA
- AGO2 (argonaute RISC catalytic component 2): involved in, IEA; ISS; IBA
- AGO3 (argonaute RISC catalytic component 3): involved in, IBA; IEA
- DICER1 (dicer 1, ribonuclease III): involved in, IEA; IBA; ISS
- DROSHA (drosha ribonuclease III): involved in, IEA
- LIN28A (lin-28 RNA binding posttranscriptional regulator A): involved in, IBA; IEA
- LIN28B (lin-28 homolog B): involved in, IEA
- LOC132343974 (protein lin-28 homolog A-like): involved in, IBA; IEA
- TARBP2 (TARBP2 subunit of RISC loading complex): involved in, IEA; ISS
- TUT4 (terminal uridylyl transferase 4): involved in, IEA
